# Amino Acid conjugation

Organism: Homo sapiens
Source: miEAA, miRPathDB Reactome mature

microRNAs (7):
- hsa-miR-4797-5p
- hsa-let-7g-3p
- hsa-let-7a-2-3p
- hsa-miR-374b-5p
- hsa-miR-6847-5p
- hsa-miR-3191-5p
- hsa-miR-6758-3p
